Organism: Rattus norvegicus
Source: miEAA, miRWalk Pathways mature

microRNAs (1):
rno-miR-338-3p

microRNA set: WP59 Electron Transport Chain
